Streptococcus phage C1: curated Gene Ontology annotations
Source: UniProt-GOA
Evidence codes: EXP inferred from experiment; IPI physical interaction

N-acetylmuramoyl-L-alanine amidase activity (molecular function, GO:0008745)
- orf11 (Endolysin PlyC, large catalytic subunit): enables, EXP PMID:16818874

identical protein binding (molecular function, GO:0042802)
- orf12 (Major tail protein): enables, IPI with UniProtKB:Q7Y3F0 PMID:22891295
- orf9dod (Endolysin PlyC, small cell-wall binding subunit): enables, IPI with UniProtKB:Q7Y3F3 PMID:22807482

protein binding (molecular function, GO:0005515)
- orf9dod: enables, IPI with UniProtKB:Q7Y3F1 PMID:16818874; enables, IPI with UniProtKB:Q7Y3F1 PMID:22807482
- orf11: enables, IPI with UniProtKB:Q7Y3F3 PMID:16818874; enables, IPI with UniProtKB:Q7Y3F3 PMID:22807482
